# response to intra-S DNA damage checkpoint signaling

Organism: Nakaseomyces glabratus CBS 138
Source: Gene Ontology annotations
Aspect: biological process
Evidence codes: IEA electronic annotation

A process that occurs in response to signals generated as a result of intra-S DNA damage checkpoint signaling.

Genes annotated directly (1):
- CAGL0I02222g: acts upstream of or within, IEA

Identifier: GO:0072429
Synonyms: intra-S DNA damage checkpoint effector process; response to signal involved in intra-S DNA damage checkpoint
Parent terms: is a response to DNA damage checkpoint signaling
